Pathway: Butanoate metabolism
Species: Homo sapiens
Database: INOH, ConsensusPathDB

Genes (17):
- AACS (acetoacetyl-CoA synthetase)
- ACADS (acyl-CoA dehydrogenase short chain)
- ACAT1 (acetyl-CoA acetyltransferase 1)
- ACAT2 (acetyl-CoA acetyltransferase 2)
- ACSM1 (acyl-CoA synthetase medium chain family member 1)
- ACSS2 (acyl-CoA synthetase short chain family member 2)
- BDH1 (3-hydroxybutyrate dehydrogenase 1)
- DLAT (dihydrolipoamide S-acetyltransferase)
- ECHS1 (enoyl-CoA hydratase, short chain 1)
- EHHADH (enoyl-CoA hydratase and 3-hydroxyacyl CoA dehydrogenase)
- HADH (hydroxyacyl-CoA dehydrogenase)
- HADHA (hydroxyacyl-CoA dehydrogenase trifunctional multienzyme complex subunit alpha)
- HMGCL (3-hydroxy-3-methylglutaryl-CoA lyase)
- HMGCS1 (3-hydroxy-3-methylglutaryl-CoA synthase 1)
- HMGCS2 (3-hydroxy-3-methylglutaryl-CoA synthase 2)
- HSD17B10 (hydroxysteroid 17-beta dehydrogenase 10)
- OXCT1 (3-oxoacid CoA-transferase 1)
